GO term: UDP-L-rhamnose synthase activity
Species: Arabidopsis thaliana
Database: Gene Ontology annotations
Description: Catalysis of the reaction: UDP-D-glucose + NADPH + H+ = UDP-L-rhamnose + NADP+ + H2O.
Identifier: GO:0010280
Parent terms: is a transferase activity
Aspect: molecular function
Evidence codes: IBA biological aspect of ancestor; IDA direct assay; IEA electronic annotation; ISS sequence or structural similarity

Genes annotated directly (3):
- MUM4 (NAD-dependent epimerase/dehydratase family protein): enables, IDA PMID:17190829; IBA; IEA; ISS PMID:14701918
- RHM1 (rhamnose biosynthesis 1): enables, IDA PMID:17190829; IBA; IEA
- RHM3 (rhamnose biosynthesis 3): enables, IDA PMID:17190829; IBA; IEA; ISS PMID:15134748
